Kit signaling pathway
Homo sapiens, Harmonizome dataset GO Biological Process Annotations 2025

A series of molecular signals that starts with the binding of stem cell factor to the tyrosine kinase receptor KIT on the surface of a cell, and ends with regulation of a downstream cellular process, e.g. transcription. Stem cell factor (KIT ligand) binding to the receptor Kit mediates receptor dimerization, activation of its intrinsic tyrosine kinase activity and autophosphorylation. The activated receptor then phosphorylates various substrates, thereby activating distinct signaling cascades within the cell that trigger a change in state or activity of the cell. (Gene Ontology, GO_0038109)

Link: http://amigo.geneontology.org/amigo/term/GO:0038109
Set type: biological process
Association: gene-biological process associations from curated gene annotations
Measurement: association by literature curation

Genes (2):
KIT, FER
